PPP2R2A
Homo sapiens, Harmonizome dataset Pathway Commons Protein-Protein Interactions

protein phosphatase 2, regulatory subunit B, alpha. The product of this gene belongs to the phosphatase 2 regulatory subunit B family. Protein phosphatase 2 is one of the four major Ser/Thr phosphatases, and it is implicated in the negative control of cell growth and division. It consists of a common heteromeric core enzyme, which is composed of a catalytic subunit and a constant regulatory subunit, that associates with a variety of regulatory subunits. The B regulatory subunit might modulate substrate selectivity and catalytic activity. This gene encodes an alpha isoform of the regulatory subunit B55 subfamily. Alternatively spliced transcript variants have been described. [provided by RefSeq, Apr 2010] (NCBI Entrez Gene Database, 5520)

Link: http://www.ncbi.nlm.nih.gov/gene/5520
Set type: interacting protein
Association: protein-protein associations from low-throughput or high-throughput protein-protein interaction data
Measurement: association by data aggregation

Genes (984):
AARS1, ABCD1, ABI1, ABR, ACAP2, ACLY, ACOT8, ACSF2, ACTB, ACTG1, ACTG2, ACTN1, ACTN2, ACTN3, ACTN4, ADK, ADRM1, AFDN, AFG3L2, AGK, AGPAT5, AHCY, AHNAK, AIMP1, ALAD,
ALDH18A1, ALDH1L2, ALDH2, AMOTL1, ANAPC1, ANAPC10, ANAPC5, ANAPC7, ANKFY1, ANKLE2, ANP32B, ANXA11, ANXA2, ANXA5, ANXA6, ANXA9, AP1B1, AP1S1, AP2A1, AP2A2, AP2B1, AP2M1, AP3B1, AP3D1, AP3M1,
AP3S1, APEH, APEX1, APPL1, APPL2, ARAF, ARAP3, ARCN1, ARF1, ARF6, ARFGEF1, ARFGEF2, ARFRP1, ARHGAP1, ARHGAP17, ARHGAP18, ARHGAP4, ARHGAP8, ARHGDIB, ARHGEF1, ARHGEF10L, ARHGEF2, ARHGEF26, ARHGEF7, ARL15,
ARL2, ARL5A, ARL6IP1, ARL8B, ATAD1, ATAD3A, ATAD3C, ATG3, ATG7, ATL3, ATP1A1, ATP1A2, ATP1A3, ATP1A4, ATP2A1, ATP2A2, ATP2A3, ATP2B1, ATP2B2, ATP2B3, ATP2B4, ATP4A, ATP5F1B, ATP6V0C, ATP6V1A,
ATP6V1B2, ATP6V1C1, ATP6V1C2, ATP6V1D, ATP6V1E1, ATP6V1H, ATR, ATXN10, AXIN1, BABAM2, BAG6, BAIAP2, BANF1, BCAP31, BIN1, BLOC1S1, BLOC1S2, BLOC1S4, BNIP1, BUB3, BZW2, C11ORF48, CAB39, CACNA1S, CALM1,
CALR, CAMK2D, CAND1, CANX, CAP1, CAPN2, CAPZA1, CAPZA2, CARD9, CARS1, CASK, CASP10, CAT, CCT2, CCT3, CCT4, CCT5, CCT6A, CCT7, CCT8, CD46, CD9, CDC23, CDC37, CDC42,
CDC42BPB, CDC42BPG, CDC42SE2, CDCA4, CDIPT, CDK1, CDK11A, CDK16, CDK17, CDK4, CDK5, CEP43, CFL1, CFTR, CHEK1, CHEK2, CHI3L1, CHMP2A, CHMP6, CHP1, CIB1, CIP2A, CISD2, CKAP4, CKAP5,
CLASP2, CLCN7, CLGN, CLN5, CLPB, CLTA, CLTC, CNOT10, CNOT11, CNOT3, COG3, COG4, COG5, COLGALT1, COMMD5, COPA, COPB1, COPB2, COPE, COPG1, COPG2, COPZ1, CORO7, CPLX1, CPSF6,
CPT1A, CPVL, CSDE1, CSE1L, CSK, CSNK1D, CSNK2A2, CSNK2B, CSTF3, CTPS1, CTPS2, CTSA, CTTNBP2, CTTNBP2NL, CUL3, CUL4A, CUL4B, CUL7, CUX1, CYFIP1, CYFIP2, CYRIA, CYRIB, DAPK1, DARS1,
DCAF7, DCTN2, DDB1, DDOST, DGKQ, DHCR24, DHCR7, DHX15, DHX9, DIAPH1, DLST, DNAJA1, DNAJA2, DNAJC9, DNM1, DNM1L, DNM2, DNM3, DOCK1, DOCK5, DOCK8, DOP1B, DPYSL2, DSG1, DSP,
DTNBP1, DUSP3, DYNC1H1, DYNC1I2, DYNC1LI1, DYNC1LI2, DYNLL1, DYNLRB1, ECSIT, EEF1D, EEF1G, EEF2, EFTUD2, EGF, EGFR, EHD1, EHD4, EIF3B, EIF3D, EIF3F, EIF3H, EIF4A1, EIF4A2, EIF4EBP1, EIF4G1,
EIF4G3, ELAVL1, ELMO2, ELMO3, ENO1, EPB41L2, EPB41L5, EPHB2, ERBB3, ERBIN, ERGIC1, ERGIC2, ERGIC3, ERLIN1, ERLIN2, ESYT1, ESYT2, EXOC1, EXOC2, EXOC3, EXOC4, EXOC5, EXOC6, EXOC7, EXOC8,
EXPH5, EZR, FABP5, FAF2, FAM107A, FAR1, FASN, FBXL16, FCSK, FDFT1, FECH, FERMT1, FGD3, FGD4, FIG4, FKBP8, FLII, FLNA, FLNB, FLNC, FNBP1L, FNTA, FOXC2, FOXM1, GADD45GIP1,
GALC, GALK1, GAPDH, GAPVD1, GARS1, GART, GBA1, GBF1, GDI2, GFPT1, GFPT2, GM2A, GMPS, GNA11, GNA12, GNA13, GNAI2, GNAI3, GNAL, GNAO1, GNAQ, GNAS, GNAT3, GOLGA7, GOLIM4,
GOLPH3, GOLPH3L, GOLT1B, GOPC, GOSR1, GOSR2, GPA33, GPRC5A, GRB2, GRIN1, GRIN2D, GRK2, GRK3, GRK5, GRTP1, GSK3B, GTPBP1, HADHA, HADHB, HARS1, HAT1, HAUS1, HAUS3, HAX1, HDAC1,
HDAC5, HEATR3, HGS, HIP1, HIP1R, HLA-B, HNRNPD, HNRNPH1, HNRNPM, HNRNPR, HOOK1, HOOK2, HSP90AA1, HSP90AA2P, HSP90AA4P, HSP90AB1, HSP90AB2P, HSP90AB4P, HSP90B1, HSPA1B, HSPA4L, HSPA9, HSPD1, HTT, IARS1,
IDH1, IDH2, IFRD1, IGBP1, IKBIP, IKBKB, IKBKG, ILK, ILKAP, IMMT, IMPDH2, IPO5, IPO7, IPO8, IPO9, IQGAP1, IQGAP2, IRF9, IST1, ITGB2, ITPK1, JAK1, KARS1, KCTD12, KHDRBS1,
KHSRP, KIF11, KIF5A, KIF5B, KIF5C, KLC1, KLC2, KLC4, KNTC1, KPNB1, KSR1, KTN1, LAMP1, LAMP2, LAMTOR3, LANCL1, LARS1, LASP1, LATS2, LCP1, LDHA, LDHB, LEMD3, LETM1, LGALS4,
LIN7C, LMAN2, LNX2, LONP1, LPCAT1, LPCAT2, LRBA, LRPPRC, LRRC8C, LSG1, LYN, M6PR, MAD2L1, MAP1S, MAP2K2, MAP2K3, MAP2K4, MAPK1, MAPK13, MAPK14, MAPK3, MAPK8, MAPKAPK2, MARS1, MCM2,
MCM3, MCM4, MCM6, MEF2C, MLH1, MOB1A, MOB1B, MOB4, MOGS, MON2, MOSPD2, MPDZ, MSH2, MSN, MTA2, MTOR, MTREX, MVB12A, MVP, MX1, MYH14, MYH9, MYL6, MYL6B, MYO1E,
MYO1F, MYO6, MYOF, NAAA, NAGLU, NAPA, NAPG, NCAPG, NCKAP1L, NCOR1, NCSTN, NDRG1, NDUFS1, NEDD1, NEK6, NEK9, NEU1, NF1, NF2, NIBAN1, NIBAN2, NKIRAS2, NOMO1, NONO, NOP10,
NOTCH1, NRAS, NRDC, NSF, NUCLEOLIN, NUDC, OGDH, OGDHL, OLA1, OPLAH, OSBP, OSBPL11, OSBPL3, OSBPL8, OTULINL, OXSR1, PABPC1, PABPC3, PABPC4, PACSIN2, PAICS, PALS1, PARD3, PARK7, PATJ,
PCBP1, PCBP2, PCNA, PCTP, PCYOX1, PDCD10, PDCD4, PDCD6IP, PDHA1, PDHB, PDIA6, PDS5A, PDS5B, PDZD8, PFDN2, PFDN5, PFDN6, PFKL, PFKP, PGAM5, PHB1, PHGDH, PHLDA2, PHLDA3, PICK1,
PIK3R1, PIK3R4, PITPNA, PITPNM1, PKM, PLA2G4A, PLAA, PLCB3, PLEC, PLEK2, PLEKHA1, PLEKHF2, PLIN3, PLOD1, PLS1, PLS3, PMF1, PNMA2, POLD1, PPA2, PPFIA1, PPFIA2, PPFIA3, PPL, PPM1B,
PPME1, PPP1CA, PPP1CB, PPP1CC, PPP2CA, PPP2CB, PPP2R1A, PPP2R1B, PPP2R2D, PPP2R3A, PPP2R3B, PPP2R5A, PPP2R5B, PPP2R5C, PPP2R5D, PPP2R5E, PPP3CA, PPP5C, PPT1, PRDX1, PRDX2, PRKAA1, PRKAB1, PRKACA, PRKACB,
PRKAG1, PRKAR2A, PRKCD, PRKDC, PRMT1, PRMT5, PRR14L, PRR4, PSAP, PSEN1, PSMC3, PSMC4, PSMC5, PSMC6, PSMD1, PSMD11, PSMD12, PSMD13, PSMD14, PSMD2, PSMD3, PSMD6, PSMD7, PTK2, PTK2B,
PTMA, PTP4A1, PTPN1, PTPN13, PTPN14, PTPN6, PTPN9, QARS, RAB11A, RAB13, RAB15, RAB18, RAB1A, RAB1B, RAB20, RAB21, RAB25, RAB2A, RAB35, RAB3GAP2, RAB43, RAB5A, RAB5B, RAB5C, RAB7A,
RAB8A, RAB9A, RABL2A, RAC1, RAC2, RACK1, RAF1, RALA, RALB, RAN, RANBP1, RANGAP1, RAP1A, RAP1GDS1, RAP2B, RARS1, RB1, RBBP4, RBL1, RBL2, RBM7, RBX1, RCC2, RCN2, RDX,
REPS1, RHEB, RHOA, RHOF, RHOG, RHOT1, RHOT2, RIC8A, RIGI, RIN1, RINT1, RMND1, RNH1, RNPEP, ROCK1, RPLP0, RPS6KA1, RPS6KA2, RPS6KA3, RPS6KA4, RPS6KA5, RPS6KB1, RRAS, RRAS2, RRM1,
RRN3, RSU1, RUFY1, S100A9, SACM1L, SART3, SCAMP1, SCAMP2, SCAMP3, SCAMP4, SCARB2, SCCPDH, SCFD2, SCYL1, SDF4, SDHA, SEC22B, SEC23B, SEC31A, SEC61A1, SEC61B, SEC61G, SEC63, SEL1L, SELENBP1,
SEPTIN10, SEPTIN11, SEPTIN2, SEPTIN7, SEPTIN8, SEPTIN9, SERPINB8, SERPINH1, SERTAD4, SET, SETD3, SF3A1, SFN, SFT2D2, SFXN3, SGK3, SGO1, SH2D3A, SH3BP1, SH3GL2, SH3GLB1, SH3GLB2, SHD, SIGMAR1, SIK2,
SIKE1, SKP1, SKP2, SLC1A5, SLC25A12, SLC25A13, SLC25A24, SLC30A9, SLC3A2, SLC7A5, SLMAP, SMAD2, SMAD4, SMARCB1, SMC1A, SMC3, SMC4, SMURF1, SNAP23, SNAP29, SNAPIN, SNF8, SNTB2, SNX1, SNX12,
SNX13, SNX14, SNX15, SNX17, SNX2, SNX27, SNX3, SNX4, SNX5, SNX6, SNX7, SNX8, SNX9, SPC25, SPTAN1, SPTBN1, SQOR, SRP14, SRP68, SRP72, SRPRA, STAM, STARD7, STAT1, STAT3,
STAT5A, STAT5B, STAT6, STEAP3, STIP1, STK38, STK39, STOML2, STRIP1, STRN, STRN3, STRN4, STX12, STX17, STX18, STX3, STX4, STX5, STX7, STXBP2, STXBP3, STXBP4, SUMO1, SUN2, SURF4,
SYK, SYNCRIP, SYNJ2BP, TAGLN2, TAOK1, TAOK3, TAP1, TAP2, TARS1, TBC1D1, TBC1D10B, TBC1D15, TBC1D17, TBC1D4, TBC1D9B, TBL1X, TBL1XR1, TCEAL1, TCP1, TECR, TELO2, TFRC, TGFBR1, TGFBRAP1, THUMPD1,
TIMM50, TJP2, TKFC, TLN1, TM9SF1, TMED1, TMPO, TNFAIP8, TNK1, TNPO1, TNPO2, TP53, TPM3, TPP1, TRADD, TRAP1, TRAPPC3, TRAPPC4, TRAPPC5, TRIM28, TRIP13, TSC1, TSG101, TTC19, TTI1,
TUBA4A, TUBAL3, TUBB1, TUBB2A, TUBB3, TUBB4A, TUBB6, TUBB8, TUBGCP2, TUFM, TXLNA, UBA1, UBA7, UBC, UBE2O, UBE3C, UBQLN1, UBQLN2, UBXN1, UNC93B1, UQCRC2, URGCP, USE1, USO1, USP15,
USP9X, UTRN, VAC14, VAMP3, VAPA, VAPB, VARS1, VASP, VBP1, VCP, VDAC2, VPS11, VPS16, VPS18, VPS25, VPS26A, VPS28, VPS29, VPS33A, VPS33B, VPS35, VPS36, VPS37B, VPS39, VPS45,
VPS51, VPS52, VRK1, VSNL1, VTA1, WASH2P, WASHC4, WASHC5, WDFY1, WDFY3, WDR77, WLS, WNK1, XPO1, XPO4, XPO5, XPO7, XPOT, XRCC4, XRCC5, XRCC6, YIF1A, YKT6, YWHAB, YWHAE,
YWHAG, YWHAH, YWHAQ, YWHAZ, ZCCHC8, ZFPL1, ZMPSTE24, ZW10, ZWILCH
